Organism: Homo sapiens
Source: Enrichr library Orphanet Augmented 2021
Set type: genes associated with a disease
Resource: http://www.orphadata.org/

Genes (104):
ABL1 ADAMTS15 ADAMTS7 AGRN ARHGEF16 B4GALT2 BCAM BCAR1 BMP1 CARD10 CASKIN2 CBX2 CD276 CDC42EP1 CDH24 CDK16 CDR2L CLUH CNOT12 COL18A1 COL4A2 DAB2IP DAG1 DNAAF5 DOCK6
EFNA2 EGFL7 EIF4G1 EPHA2 EPHB4 ERF FASN FKBP10 FSCN1 FZD2 FZD7 FZD8 GATA4 GATA5 GATA6 GLI2 GLIS2 GNA11 GPSM1 HAND1 HSPG2 HYAL2 ID1 JAG2 KAZALD1
KHSRP KIF26A KIF7 KIRREL1 LAMA5 LAMB2 LMNB2 LRP5 LZTS2 MEX3A MEX3D MMP15 MTA1 MTSS2 NECTIN2 NES NKX2-5 NOTCH1 NR2F6 NRTN NT5DC2 OBSL1 PACSIN3 PAK4 PCGF2
PKDCC PKN3 PLCB3 RAB3IL1 RAC3 RBPMS2 RHBDF1 SAMD11 SCARF2 SCRIB SEMA3F SERPINH1 SHB SIX5 SLC4A2 SMAD6 SOX18 SYDE1 TBC1D16 TBX20 TEAD2 TEAD3 TEAD4 TRABD2B TRIM28
ZNF205 ZNF219 ZNF629 ZNF768

Gene set: Familial bicuspid aortic valve ORPHA:402075
